Gene set: MP_ABNORMAL_BILE_DUCT_MORPHOLOGY
Species: Mus musculus
Database: MSigDB 2026.2.Mm, Mammalian Phenotype Ontology
Description: any structural anomaly of the channels that secrete bile from the liver to the gall bladder and intestines
Exact source: MP:0002928

Members (64):
- Arl3 (ADP-ribosylation factor-like 3)
- Abcb4 (ATP-binding cassette, sub-family B member 4)
- Jag1 (jagged 1)
- Mks1 (MKS transition zone complex subunit 1)
- Tnip1 (TNFAIP3 interacting protein 1)
- Bicc1 (BicC family RNA binding protein 1)
- Chd2 (chromodomain helicase DNA binding protein 2)
- C3 (complement component 3)
- Pkd2 (polycystin 2, transient receptor potential cation channel)
- Rala (Ras like proto-oncogene A)
- Zmynd11 (zinc finger, MYND domain containing 11)
- Cyp11a1 (cytochrome P450, family 11, subfamily a, polypeptide 1)
- Capza2 (capping actin protein of muscle Z-line subunit alpha 2)
- Onecut2 (one cut domain, family member 2)
- Syt1 (synaptotagmin I)
- Pex1 (peroxisomal biogenesis factor 1)
- Pkhd1 (polycystic kidney and hepatic disease 1)
- Dzip1l (DAZ interacting protein 1-like)
- Map3k14 (mitogen-activated protein kinase kinase kinase 14)
- Auts2 (autism susceptibility candidate 2)
- Onecut1 (one cut domain, family member 1)
- Abcc12 (ATP-binding cassette, sub-family C member 12)
- Tent5c (terminal nucleotidyltransferase 5C)
- Traf6 (TNF receptor-associated factor 6)
- Cftr (CF transmembrane conductance regulator)
- Trappc9 (trafficking protein particle complex 9)
- Sox17 (SRY (sex determining region Y)-box 17)
- Jun (Jun proto-oncogene, AP-1 transcription factor subunit)
- Morc2a (microrchidia 2A)
- Rtn4rl1 (reticulon 4 receptor-like 1)
- Mybphl (myosin binding protein H-like)
- Anks6 (ankyrin repeat and sterile alpha motif domain containing 6)
- Cyp2c70 (cytochrome P450, family 2, subfamily c, polypeptide 70)
- Pth1r (parathyroid hormone 1 receptor)
- Ncf1 (neutrophil cytosolic factor 1)
- Lztfl1 (leucine zipper transcription factor-like 1)
- Pdx1 (pancreatic and duodenal homeobox 1)
- Cys1 (cystin 1)
- Xpnpep1 (X-prolyl aminopeptidase (aminopeptidase P) 1, soluble)
- Psph (phosphoserine phosphatase)
- Ift88 (intraflagellar transport 88)
- Sav1 (salvador family WW domain containing 1)
- Actn4 (actinin alpha 4)
- Shh (sonic hedgehog signaling molecule)
- Rpgrip1l (Rpgrip1-like)
- Akt1 (Akt serine/threonine kinase 1)
- Cbx6 (chromobox 6)
- Foxm1 (forkhead box M1)
- Sh3pxd2a (SH3 and PX domains 2A)
- Coro1c (coronin, actin binding protein 1C)
- Dennd1a (DENN domain containing 1A)
- Pkd1 (polycystin 1, transient receptor potential channel interacting)
- Celf4 (CUGBP, Elav-like family member 4)
- Acox2 (acyl-Coenzyme A oxidase 2, branched chain)
- Ehbp1l1 (EH domain binding protein 1-like 1)
- Gpbar1 (G protein-coupled bile acid receptor 1)
- Hes1 (hes family bHLH transcription factor 1)
- Relb (Relb proto-oncogene, NFKB subunit)
- Cdk5rap3 (CDK5 regulatory subunit associated protein 3)
- Gas2l2 (growth arrest-specific 2 like 2)
- Ndfip1 (Nedd4 family interacting protein 1)
- B9d1 (B9 protein domain 1)
- Notch2 (notch 2)
- Thbs1 (thrombospondin 1)
